Gene list: platelet alpha granule lumen
Species: Homo sapiens
Database: Harmonizome dataset GO Cellular Component Annotations 2025
Description: The volume enclosed by the membrane of the platelet alpha granule. (Gene Ontology, GO_0031093)
Link: http://amigo.geneontology.org/amigo/term/GO:0031093
Set type: cellular component
Association: gene-cellular component associations from curated gene annotations
Measurement: association by literature curation

Genes (67):
F5, TGFB3, TIMP1, VWF, IGF2, THBS1, PROS1, TEX264, MAGED2, F8, APP, PIKFYVE, PDGFA, TOR4A, PDGFB, GTPBP2, SLC48A1, A1BG, FN1, SERPINA1, FGB, PLG, LOC112694756, A2M, OLA1,
CLU, AHSG, SERPINF2, CYRIB, FGG, F13A1, VEGFC, FERMT3, FBF1, SPARC, APOOL, ORM2, ISLR, LEFTY2, ORM1, MMRN1, KNG1, EGF, QSOX1, PF4, FGA, SRGN, GAS6, ACTN1, SERPING1,
IGF1, SERPINA3, VEGFB, SCCPDH, TGFB2, NHLRC2, PPBP, TGFB1, VTI1B, TMSB4X, VEGFD, SOS1, ACTN4, PCYOX1L, ACTN2, SERPINE1, VEGFA
